# dopaminergic neuron differentiation (GO:0071542)

Organism: Rattus norvegicus
Source: miEAA, GO Annotations indirect mature

microRNAs (7):
rno-miR-124-3p, rno-miR-150-5p, rno-miR-203a-3p, rno-miR-206-3p, rno-miR-29a-3p, rno-miR-29b-3p, rno-miR-433-3p
